Conus virgo: curated Gene Ontology annotations
Source: UniProt-GOA
Evidence codes: EXP inferred from experiment

extracellular region (cellular component, GO:0005576)
- P0C2B0 (Conotoxin ViVA): located in, EXP PMID:16574176
- B3FIA5 (Conotoxin Vi15a): located in, EXP PMID:18304695; located in, EXP PMID:36235146
- P0C642 (Conotoxin Vi1361): located in, EXP PMID:20843009; located in, EXP PMID:17544293
- P0DQY3 (Conotoxin Vi14b): located in, EXP PMID:36235146
- P0DQY5 (Conopeptide Vi003): located in, EXP PMID:36235146
- VITX (Kappa-conotoxin ViTx): located in, EXP PMID:12893060
- P0C2B1 (Conotoxin ViVB): located in, EXP PMID:16574176
- P0DQY4 (Conopeptide Vi002): located in, EXP PMID:36235146
